GO term: presynaptic membrane organization
Species: Rattus norvegicus
Database: Gene Ontology annotations
Description: A process which results in the assembly, arrangement of constituent parts, or disassembly of a presynaptic membrane, including any proteins associated with the membrane, but excluding other cellular components. A presynaptic membrane is a specialized area of membrane of the axon terminal that faces the plasma membrane of the neuron or muscle fiber with which the axon terminal establishes a synaptic junction.
Identifier: GO:0097090
Synonyms: pre-synaptic membrane organization; presynaptic membrane organisation
Parent terms: is a membrane organization; part of synapse organization
Child terms with annotated genes: presynaptic membrane assembly (8)
Aspect: biological process
Evidence codes: ISO sequence orthology; ISS sequence or structural similarity

Genes annotated directly (1):
- Cntn2 (contactin 2): involved in, ISS; ISO

Further genes annotated to more specific terms (8):
Il1rapl1, Lrp4, Nlgn1, Nlgn2, Nlgn3, Nrxn1, Pten, Ptprd
